microRNA set: Head
Species: Mus musculus
Database: miEAA, miRWalk Organs mature

microRNAs (13):
mmu-miR-411-3p, mmu-miR-382-3p, mmu-miR-21a-5p, mmu-miR-96-5p, mmu-miR-29b-1-5p, mmu-miR-204-5p, mmu-miR-127-5p, mmu-miR-669b-5p, mmu-miR-501-3p, mmu-miR-470-5p, mmu-miR-22-3p, mmu-miR-676-3p, mmu-miR-27a-3p
